Organism: Danio rerio
Source: Alliance of Genome Resources disease annotations
Further genes annotated only to more specific terms: 2731
Evidence codes: IEA electronic annotation

Associated genes (450):
- abcb11b: implicated via orthology, IEA based on Abcb11 (Rno)
- abcb4: marker via orthology, IEA based on ABCB1 (Hsa)
- acod1: marker via orthology, IEA based on ACOD1 (Hsa)
- acsbg1: implicated via orthology, IEA based on ACSBG1 (Hsa)
- acvr2aa: marker via orthology, IEA based on ACVR2A (Hsa)
- acvr2ab: marker via orthology, IEA based on ACVR2A (Hsa)
- adgrb1a: marker via orthology, IEA based on ADGRB1 (Hsa)
- adgrb1b: marker via orthology, IEA based on ADGRB1 (Hsa)
- adipoqa (adiponectin, C1Q and collagen domain containing, a): marker via orthology, IEA based on Adipoq (Rno)
- adipoqb: marker via orthology, IEA based on Adipoq (Rno)
- agps: implicated via orthology, IEA based on Agps (Rno)
- agt (angiotensinogen): implicated via orthology, IEA based on AGT (Hsa), Agt (Rno)
- agtr1b: marker via orthology, IEA based on Agtr1a (Rno)
- akt2 (AKT serine/threonine kinase 2): implicated via orthology, IEA based on AKT2 (Hsa)
- alcama: marker via orthology, IEA based on Alcam (Rno)
- alpl: marker via orthology, IEA based on ALPL (Hsa)
- angpt1: marker via orthology, IEA based on Angpt1 (Rno)
- antxr1a: implicated via orthology, IEA based on ANTXR1 (Hsa)
- antxr1b: implicated via orthology, IEA based on ANTXR1 (Hsa)
- antxr1c: implicated via orthology, IEA based on ANTXR1 (Hsa)
- antxr1d: implicated via orthology, IEA based on ANTXR1 (Hsa)
- anxa1a: implicated via orthology, IEA based on ANXA1 (Hsa), Anxa1 (Rno) | marker via orthology, IEA based on Anxa1 (Rno)
- anxa1b: marker via orthology, IEA based on Anxa1 (Rno) | implicated via orthology, IEA based on ANXA1 (Hsa), Anxa1 (Rno)
- anxa1c (annexin A1c): marker via orthology, IEA based on Anxa1 (Rno) | implicated via orthology, IEA based on ANXA1 (Hsa), Anxa1 (Rno)
- anxa1d: implicated via orthology, IEA based on ANXA1 (Hsa), Anxa1 (Rno) | marker via orthology, IEA based on Anxa1 (Rno)
- apaf1: implicated via orthology, IEA based on Apaf1 (Rno)
- ar: marker via orthology, IEA based on Ar (Rno)
- areg: marker via orthology, IEA based on Areg (Rno)
- arhgap5: marker via orthology, IEA based on Arhgap5 (Rno)
- arrb2b: marker via orthology, IEA based on Arrb2 (Rno)
- atr (ATR checkpoint kinase): implicated via orthology, IEA based on ATR (Hsa)
- azin1a: implicated via orthology, IEA based on AZIN1 (Hsa)
- azin1b: implicated via orthology, IEA based on AZIN1 (Hsa)
- bada: marker via orthology, IEA based on Bad (Rno) | implicated via orthology, IEA based on Bad (Rno)
- badb: implicated via orthology, IEA based on Bad (Rno) | marker via orthology, IEA based on Bad (Rno)
- bap1: implicated via orthology, IEA based on BAP1 (Hsa)
- baxa: marker via orthology, IEA based on Bax (Rno); IEA based on BAX (Hsa) | implicated via orthology, IEA based on Bax (Rno)
- baxb: marker via orthology, IEA based on BAX (Hsa)
- bcl2a: marker via orthology, IEA based on BCL2 (Hsa) | implicated via orthology, IEA based on Bcl2 (Rno)
- bcl2b: marker via orthology, IEA based on BCL2 (Hsa)
- bcl2l1: implicated via orthology, IEA based on Bcl2l1 (Rno)
- birc5a: marker via orthology, IEA based on BIRC5 (Hsa), Birc5 (Rno)
- birc5b: marker via orthology, IEA based on BIRC5 (Hsa)
- bmp6: implicated via orthology, IEA based on BMP6 (Hsa)
- bmp7a: marker via orthology, IEA based on BMP7 (Hsa)
- bmp7b: marker via orthology, IEA based on BMP7 (Hsa)
- braf: implicated via orthology, IEA based on BRAF (Hsa)
- brd4: implicated via orthology, IEA based on BRD4 (Hsa)
- ca9: marker via orthology, IEA based on Ca9 (Rno)
- cab39: implicated via orthology, IEA based on CAB39 (Hsa)
- cacybp: marker via orthology, IEA based on CACYBP (Hsa)
- cad: marker via orthology, IEA based on Cad (Rno)
- cap1: marker via orthology, IEA based on CAP1 (Hsa)
- casp3a (caspase 3, apoptosis-related cysteine peptidase a): implicated via orthology, IEA based on Casp3 (Rno) | marker via orthology, IEA based on CASP3 (Hsa); IEA based on Casp3 (Rno)
- casp3b: marker via orthology, IEA based on Casp3 (Rno); IEA based on CASP3 (Hsa) | implicated via orthology, IEA based on Casp3 (Rno)
- casp7: implicated via orthology, IEA based on CASP7 (Hsa), Casp7 (Rno)
- casp8 (caspase 8, apoptosis-related cysteine peptidase): marker via orthology, IEA based on Casp8 (Rno)
- cav1: implicated via orthology, IEA based on CAV1 (Hsa)
- cbx4: implicated via orthology, IEA based on CBX4 (Hsa)
- cbx5 (chromobox 5): implicated via orthology, IEA based on CBX5 (Hsa)
- ccna2: marker via orthology, IEA based on CCNA2 (Hsa)
- ccnb1: marker via orthology, IEA based on Ccnb1 (Rno)
- ccnd1: marker via orthology, IEA based on CCND1 (Hsa), Ccnd1 (Rno)
- ccnd2a: marker via orthology, IEA based on CCND2 (Hsa)
- ccnd2b: marker via orthology, IEA based on CCND2 (Hsa)
- ccnd3: marker via orthology, IEA based on Ccnd3 (Rno)
- ccndx: marker via orthology, IEA based on Ccnd3 (Rno)
- ccne1: marker via orthology, IEA based on CCNE1 (Hsa), Ccne1 (Rno)
- ccnh: marker via orthology, IEA based on Ccnh (Rno)
- ccr11.1: implicated via orthology, IEA based on CCR5 (Hsa)
- ccr2: implicated via orthology, IEA based on CCR5 (Hsa) | marker via orthology, IEA based on CX3CR1 (Hsa)
- cd28: implicated via orthology, IEA based on CTLA4 (Hsa)
- cd44a: marker via orthology, IEA based on CD44 (Hsa)
- cd44b: marker via orthology, IEA based on CD44 (Hsa)
- cd82a: implicated via orthology, IEA based on CD82 (Hsa) | marker via orthology, IEA based on CD82 (Hsa), Cd82 (Rno)
- cd82b: implicated via orthology, IEA based on CD82 (Hsa) | marker via orthology, IEA based on CD82 (Hsa), Cd82 (Rno)
- cdh1: marker via orthology, IEA based on CDH1 (Hsa)
- cdh13: implicated via orthology, IEA based on CDH13 (Hsa)
- cdk4: marker via orthology, IEA based on CDK4 (Hsa), Cdk4 (Rno)
- cdkn1a (cyclin dependent kinase inhibitor 1A): marker via orthology, IEA based on CDKN1A (Hsa), Cdkn1a (Rno)
- cdkn1bb: marker via orthology, IEA based on Cdkn1b (Rno)
- cdkn1ca: marker via orthology, IEA based on Cdkn1c (Rno)
- cdkn2: implicated via orthology, IEA based on CDKN2A (Hsa)
- cga: marker via orthology, IEA based on CGA (Hsa)
- chaf1b: marker via orthology, IEA based on CHAF1B (Hsa)
- chek1: marker via orthology, IEA based on CHEK1 (Hsa)
- cldn7a: implicated via orthology, IEA based on Cldn7 (Rno)
- cldn7b: implicated via orthology, IEA based on Cldn7 (Rno)
- clu: implicated via orthology, IEA based on CLU (Hsa)
- col18a1a: implicated via orthology, IEA based on Col18a1 (Rno)
- col18a1b (collagen type XVIII alpha 1 chain b): implicated via orthology, IEA based on Col18a1 (Rno)
- cops5: marker via orthology, IEA based on Cops5 (Rno)
- cps1: marker via orthology, IEA based on Cps1 (Rno)
- csf1a: implicated via orthology, IEA based on CSF1 (Hsa)
- csf1b: implicated via orthology, IEA based on CSF1 (Hsa)
- csf1ra: marker via orthology, IEA based on CSF1R (Hsa)
- csf1rb: marker via orthology, IEA based on CSF1R (Hsa)
- csnk2a1: marker via orthology, IEA based on Csnk2a1 (Rno)
- cst3: marker via orthology, IEA based on CST3 (Hsa)
- ctcf (CCCTC-binding factor (zinc finger protein)): implicated via orthology, IEA based on CTCF (Hsa)
- ctnnb1: marker via orthology, IEA based on CTNNB1 (Hsa)
- ctnnb2: marker via orthology, IEA based on CTNNB1 (Hsa)
- ctsba: marker via orthology, IEA based on CTSB (Hsa)
- ctsbb: marker via orthology, IEA based on CTSB (Hsa)
- ctsd: marker via orthology, IEA based on CTSD (Hsa)
- ctsh: marker via orthology, IEA based on CTSH (Hsa)
- cxcl12a: marker via orthology, IEA based on CXCL12 (Hsa)
- cxcl12b: marker via orthology, IEA based on CXCL12 (Hsa)
- cxcr4a: implicated via orthology, IEA based on CXCR4 (Hsa) | marker via orthology, IEA based on CXCR4 (Hsa)
- cxcr4b: marker via orthology, IEA based on CXCR4 (Hsa) | implicated via orthology, IEA based on CXCR4 (Hsa)
- cyp1a: marker via orthology, IEA based on Cyp1a1 (Rno)
- cyt1: marker via orthology, IEA based on Krt14 (Rno)
- cyt1l (type I cytokeratin, enveloping layer, like): marker via orthology, IEA based on Krt14 (Rno)
- dab2ipa: marker via orthology, IEA based on DAB2IP (Hsa)
- dab2ipb: marker via orthology, IEA based on DAB2IP (Hsa)
- daxx: implicated via orthology, IEA based on DAXX (Hsa)
- dcn: implicated via orthology, IEA based on DCN (Hsa)
- ddr1: marker via orthology, IEA based on DDR1 (Hsa) | implicated via orthology, IEA based on DDR1 (Hsa)
- ddx3xa: implicated via orthology, IEA based on DDX3X (Hsa)
- ddx3xb: implicated via orthology, IEA based on DDX3X (Hsa)
- dhfr: marker via orthology, IEA based on Dhfr (Rno)
- dhodh: marker via orthology, IEA based on Dhodh (Rno)
- dio1: implicated via orthology, IEA based on Dio1 (Rno)
- dnmt1: implicated via orthology, IEA based on Dnmt1 (Rno)
- dnmt3aa: implicated via orthology, IEA based on Dnmt3a (Rno)
- dnmt3ab: implicated via orthology, IEA based on Dnmt3a (Rno)
- dnmt3ba: implicated via orthology, IEA based on DNMT3B (Hsa)
- dnmt3bb.1: implicated via orthology, IEA based on DNMT3B (Hsa) | marker via orthology, IEA based on Dnmt3b (Rno)
- dnmt3bb.2: implicated via orthology, IEA based on DNMT3B (Hsa)
- dnmt3bb.3: implicated via orthology, IEA based on DNMT3B (Hsa)
- dpyda (dihydropyrimidine dehydrogenase a): implicated via orthology, IEA based on DPYD (Hsa)
- dpydb: implicated via orthology, IEA based on DPYD (Hsa)
- dre-mir-152: marker via orthology, IEA based on MIR152 (Hsa)
- dre-mir-21-1: implicated via orthology, IEA based on MIR21 (Hsa)
- dre-mir-21-2: implicated via orthology, IEA based on MIR21 (Hsa)
- dtymk: marker via orthology, IEA based on Dtymk (Rno)
- dusp1: marker via orthology, IEA based on DUSP1 (Hsa)
- e2f1: marker via orthology, IEA based on E2F1 (Hsa)
- efnb2a: marker via orthology, IEA based on EFNB2 (Hsa)
- efnb2b: marker via orthology, IEA based on EFNB2 (Hsa)
- egfra: implicated via orthology, IEA based on EGFR (Hsa)
- egfrb: implicated via orthology, IEA based on EGFR (Hsa)
- ehmt2: implicated via orthology, IEA based on EHMT2 (Hsa)
- eno2: marker via orthology, IEA based on Eno2 (Rno)
- epcam: implicated via orthology, IEA based on Epcam (Rno)
- ephx1: marker via orthology, IEA based on Ephx1 (Rno)
- ephx5: marker via orthology, IEA based on Ephx1 (Rno)
- epoa: implicated via orthology, IEA based on Epo (Rno)
- epob: implicated via orthology, IEA based on Epo (Rno)
- epor (erythropoietin receptor): implicated via orthology, IEA based on Epor (Rno)
- erbb2: implicated via orthology, IEA based on ERBB2 (Hsa), Erbb2 (Rno)
- erbb3a: marker via orthology, IEA based on ERBB3 (Hsa) | implicated via orthology, IEA based on ERBB3 (Hsa)
- erbb3b: implicated via orthology, IEA based on ERBB3 (Hsa) | marker via orthology, IEA based on ERBB3 (Hsa)
- erbb4a: implicated via orthology, IEA based on ERBB4 (Hsa) | marker via orthology, IEA based on ERBB4 (Hsa)
- erbb4b: implicated via orthology, IEA based on ERBB4 (Hsa) | marker via orthology, IEA based on ERBB4 (Hsa)
- ercc1: marker via orthology, IEA based on ERCC1 (Hsa)
- ercc2: marker via orthology, IEA based on ERCC2 (Hsa)
- esr1: marker via orthology, IEA based on Esr1 (Rno)
- esr2a: marker via orthology, IEA based on Esr2 (Rno)
- esr2b: marker via orthology, IEA based on Esr2 (Rno)
- ezh2: marker via orthology, IEA based on EZH2 (Hsa)
- f11r.1: marker via orthology, IEA based on F11R (Hsa)
- f11r.2: marker via orthology, IEA based on F11R (Hsa)
- f2: marker via orthology, IEA based on F2 (Hsa)
- f7: marker via orthology, IEA based on F7 (Rno)
- f7i: marker via orthology, IEA based on F7 (Rno)
- fas: marker via orthology, IEA based on FAS (Hsa)
- faslg: marker via orthology, IEA based on FASLG (Hsa)
- fgf10a: marker via orthology, IEA based on Fgf10 (Rno)
- fgf10b: marker via orthology, IEA based on Fgf10 (Rno)
- fhit: marker via orthology, IEA based on FHIT (Hsa)
- fn1a (fibronectin 1a): marker via orthology, IEA based on FN1 (Hsa)
- fn1b: marker via orthology, IEA based on FN1 (Hsa)
- fscn1a: marker via orthology, IEA based on FSCN1 (Hsa)
- fscn1b: marker via orthology, IEA based on FSCN1 (Hsa)
- fzr1a: implicated via orthology, IEA based on CDH1 (Sce)
- fzr1b: implicated via orthology, IEA based on CDH1 (Sce)
- gh1: implicated via orthology, IEA based on Gh1 (Rno)
- gjb1a: marker via orthology, IEA based on Gjb1 (Rno)
- gjb8: marker via orthology, IEA based on Gjb2 (Rno)
- gmps: implicated via orthology, IEA based on GMPS (Hsa)
- gnpnat1: implicated via orthology, IEA based on Gnpnat1 (Rno)
- gsk3ba: implicated via orthology, IEA based on Gsk3b (Rno)
- gsna: marker via orthology, IEA based on Gsn (Rno)
- gsnb: marker via orthology, IEA based on Gsn (Rno)
- gstp1.1: marker via orthology, IEA based on Gstp1 (Rno)
- gstp1.2: marker via orthology, IEA based on Gstp1 (Rno)
- hat1: marker via orthology, IEA based on Hat1 (Rno)
- havcr2: implicated via orthology, IEA based on HAVCR2 (Hsa)
- hgfa: implicated via orthology, IEA based on HGF (Hsa)
- hgfb: implicated via orthology, IEA based on HGF (Hsa)
- hif1aa: implicated via orthology, IEA based on Hif1a (Rno)
- hif1ab: implicated via orthology, IEA based on Hif1a (Rno)
- hmox1a: implicated via orthology, IEA based on Hmox1 (Rno)
- hp: implicated via orthology, IEA based on Hp (Rno)
- hrasa: implicated via orthology, IEA based on Hras (Rno)
- hrasb: implicated via orthology, IEA based on Hras (Rno)
- hspa8: implicated via orthology, IEA based on Hspa8 (Rno)
- htr2cl1: marker via orthology, IEA based on Htr2c (Rno)
- icam3: marker via orthology, IEA based on ICAM1 (Hsa)
- igf1: marker via orthology, IEA based on IGF1 (Hsa)
- igf1ra: marker via orthology, IEA based on IGF1R (Hsa)
- igf1rb: marker via orthology, IEA based on IGF1R (Hsa)
- igf2a: marker via orthology, IEA based on Igf2 (Rno)
- igf2b: marker via orthology, IEA based on Igf2 (Rno)
- igf2r: implicated via orthology, IEA based on Igf2r (Rno)
- ikzf1: implicated via orthology, IEA based on IKZF1 (Hsa)
- il10: implicated via orthology, IEA based on IL10 (Hsa)
- il1fma: implicated via orthology, IEA based on IL1RN (Hsa)
- il6: implicated via orthology, IEA based on IL6 (Hsa)
- ilk (integrin linked kinase): implicated via orthology, IEA based on ILK (Hsa)
- inha: implicated via orthology, IEA based on INHA (Hsa)
- insra: marker via orthology, IEA based on Insr (Rno)
- insrb: marker via orthology, IEA based on Insr (Rno)
- irg1l: marker via orthology, IEA based on ACOD1 (Hsa)
- itgav: implicated via orthology, IEA based on ITGAV (Hsa)
- itgb3a: implicated via orthology, IEA based on ITGB3 (Hsa) | marker via orthology, IEA based on Itgb3 (Rno)
- itgb3b: implicated via orthology, IEA based on ITGB3 (Hsa) | marker via orthology, IEA based on Itgb3 (Rno)
- jak1: implicated via orthology, IEA based on hop (Dme)
- jak2a: implicated via orthology, IEA based on JAK2 (Hsa), hop (Dme)
- jak2b (Janus kinase 2b): implicated via orthology, IEA based on JAK2 (Hsa), hop (Dme)
- jupa: marker via orthology, IEA based on JUP (Hsa)
- jupb: marker via orthology, IEA based on JUP (Hsa)
- kat6a: marker via orthology, IEA based on Kat6a (Rno)
- kdm6a: marker via orthology, IEA based on KDM6A (Hsa)
- kdm6al: marker via orthology, IEA based on KDM6A (Hsa)
- kdr: marker via orthology, IEA based on KDR (Hsa) | implicated via orthology, IEA based on KDR (Hsa), Kdr (Rno)
- kif2c: marker via orthology, IEA based on KIF2C (Hsa)
- kiss1: implicated via orthology, IEA based on KISS1 (Hsa)
- kita: implicated via orthology, IEA based on KIT (Hsa), Kit (Rno)
- kitb: implicated via orthology, IEA based on KIT (Hsa)
- kmt2ba: marker via orthology, IEA based on KMT2B (Hsa)
- kmt2bb: marker via orthology, IEA based on KMT2B (Hsa)
- kmt2d: implicated via orthology, IEA based on KMT2D (Hsa)
- kras: implicated via orthology, IEA based on KRAS (Hsa)
- krt15: marker via orthology, IEA based on Krt14 (Rno)
- krt17: marker via orthology, IEA based on Krt14 (Rno)
- krt18a.2: marker via orthology, IEA based on KRT20 (Hsa)
- krt5: marker via orthology, IEA based on Krt7 (Rno)
- krt8: marker via orthology, IEA based on Krt7 (Rno)
- krt91: marker via orthology, IEA based on Krt14 (Rno)
- krt92: marker via orthology, IEA based on Krt14 (Rno)
- krt96: marker via orthology, IEA based on Krt14 (Rno)
- krt97: marker via orthology, IEA based on Krt14 (Rno)
- l1cama: implicated via orthology, IEA based on L1CAM (Hsa)
- l1camb: implicated via orthology, IEA based on L1CAM (Hsa)
- lamc2: implicated via orthology, IEA based on LAMC2 (Hsa)
- ldha (lactate dehydrogenase A4): implicated via orthology, IEA based on Ldha (Rno)
- lef1: marker via orthology, IEA based on LEF1 (Hsa)
- lepa: marker via orthology, IEA based on Lep (Rno)
- lhcgr: implicated via orthology, IEA based on Lhcgr (Rno)
- lrp6: marker via orthology, IEA based on LRP6 (Hsa)
- ly6m5: implicated via orthology, IEA based on Plaur (Rno)
- macc1: marker via orthology, IEA based on MACC1 (Hsa)
- map2k1: marker via orthology, IEA based on Map2k1 (Rno)
- map2k4a: marker via orthology, IEA based on MAP2K4 (Hsa)
- map2k4b: marker via orthology, IEA based on MAP2K4 (Hsa)
- map3k8: implicated via orthology, IEA based on MAP3K8 (Hsa)
- mapk1: implicated via orthology, IEA based on Mapk1 (Rno)
- mapk3: implicated via orthology, IEA based on Mapk3 (Rno)
- mapk9: marker via orthology, IEA based on MAPK9 (Hsa)
- mbd4: implicated via orthology, IEA based on MBD4 (Hsa)
- met: marker via orthology, IEA based on MET (Hsa)
- mhc2d8.45b1: implicated via orthology, IEA based on HLA-DRB1 (Hsa)
- mhc2dab: implicated via orthology, IEA based on HLA-DRB1 (Hsa)
- mhc2dbb: implicated via orthology, IEA based on HLA-DRB1 (Hsa)
- mhc2dcb: implicated via orthology, IEA based on HLA-DRB1 (Hsa)
- mhc2dgb: implicated via orthology, IEA based on HLA-DRB1 (Hsa)
- mki67 (marker of proliferation Ki-67): marker via orthology, IEA based on MKI67 (Hsa)
- mlh1: implicated via orthology, IEA based on MLH1 (Hsa)
- mmp13a.1: marker via orthology, IEA based on MMP13 (Hsa)
- mmp13b: marker via orthology, IEA based on MMP13 (Hsa)
- mmp2: marker via orthology, IEA based on MMP2 (Hsa), Mmp2 (Rno); IEA based on MMP2 (Hsa)
- mmp30: implicated via orthology, IEA based on Mmp3 (Rno)
- mmp9: marker via orthology, IEA based on MMP9 (Hsa), Mmp9 (Rno); IEA based on MMP9 (Hsa)
- msh2: marker via orthology, IEA based on MSH2 (Hsa)
- msh6: implicated via orthology, IEA based on MSH6 (Hsa)
- mtor: implicated via orthology, IEA based on Mtor (Rno)
- muc5d: marker via orthology, IEA based on MUC5AC (Hsa)
- myca: marker via orthology, IEA based on Myc (Rno)
- mycb: marker via orthology, IEA based on Myc (Rno)
- myhb (myosin, heavy chain b): implicated via orthology, IEA based on MYH8 (Hsa)
- myhc4: implicated via orthology, IEA based on MYH8 (Hsa)
- myhz1.1: implicated via orthology, IEA based on MYH8 (Hsa)
- myhz1.2: implicated via orthology, IEA based on MYH8 (Hsa)
- myhz1.3: implicated via orthology, IEA based on MYH8 (Hsa)
- nfe2l2a: marker via orthology, IEA based on Nfe2l2 (Rno)
- nfkb1: marker via orthology, IEA based on NFKB1 (Hsa)
- nfkbiaa: implicated via orthology, IEA based on NFKBIA (Hsa)
- nfkbiab: implicated via orthology, IEA based on NFKBIA (Hsa)
- nme2a: implicated via orthology, IEA based on Nme2 (Rno) | marker via orthology, IEA based on NME2 (Hsa)
- nme2b.1: implicated via orthology, IEA based on Nme2 (Rno) | marker via orthology, IEA based on NME1 (Hsa), NME2 (Hsa)
- nme2b.2: implicated via orthology, IEA based on Nme2 (Rno) | marker via orthology, IEA based on NME2 (Hsa)
- nos2a: marker via orthology, IEA based on NOS2 (Hsa), Nos2 (Rno); IEA based on NOS2 (Hsa)
- nos2b: marker via orthology, IEA based on NOS2 (Hsa); IEA based on NOS2 (Hsa), Nos2 (Rno)
- notch1b: marker via orthology, IEA based on Notch1 (Rno)
- nras: implicated via orthology, IEA based on NRAS (Hsa)
- nudt1: marker via orthology, IEA based on Nudt1 (Rno)
- orai1a: implicated via orthology, IEA based on ORAI1 (Hsa)
- orai1b: implicated via orthology, IEA based on ORAI1 (Hsa)
- pak4: implicated via orthology, IEA based on PAK4 (Hsa)
- parp1: implicated via orthology, IEA based on Parp1 (Rno)
- pcdh1a: implicated via orthology, IEA based on PCDH1 (Hsa)
- pcdh1b: implicated via orthology, IEA based on PCDH1 (Hsa)
- pcna: marker via orthology, IEA based on PCNA (Hsa), Pcna (Rno); IEA based on PCNA (Hsa)
- pcp4a: marker via orthology, IEA based on Pcp4 (Rno)
- pcp4b: marker via orthology, IEA based on Pcp4 (Rno)
- pdgfaa: marker via orthology, IEA based on Pdgfa (Rno)
- pdgfab: marker via orthology, IEA based on Pdgfa (Rno)
- pdgfba: marker via orthology, IEA based on PDGFB (Hsa)
- pdgfbb: marker via orthology, IEA based on PDGFB (Hsa)
- pdgfra: marker via orthology, IEA based on PDGFRA (Hsa)
- pdgfrb: marker via orthology, IEA based on PDGFRB (Hsa)
- pebp1: marker via orthology, IEA based on PEBP1 (Hsa)
- pemt: marker via orthology, IEA based on Pemt (Rno)
- phb1: marker via orthology, IEA based on Phb1 (Rno)
- pik3ca: implicated via orthology, IEA based on PIK3CA (Hsa)
- pik3r3a: implicated via orthology, IEA based on PIK3R3 (Hsa)
- pik3r3b: implicated via orthology, IEA based on PIK3R3 (Hsa)
- pin1: marker via orthology, IEA based on Pin1 (Rno)
- plaua: implicated via orthology, IEA based on Plau (Rno)
- plaub: implicated via orthology, IEA based on Plau (Rno)
- plcl1: marker via orthology, IEA based on Plcl1 (Rno)
- plk2a: marker via orthology, IEA based on Plk2 (Rno)
- plk2b: marker via orthology, IEA based on Plk2 (Rno)
- plod2: implicated via orthology, IEA based on PLOD2 (Hsa)
- pot1: implicated via orthology, IEA based on POT1 (Hsa)
- ppp2cab: marker via orthology, IEA based on Ppp2ca (Rno)
- prl2: marker via orthology, IEA based on Prl (Rno)
- prlra: marker via orthology, IEA based on Prlr (Rno)
- prlrb: marker via orthology, IEA based on Prlr (Rno)
- prss60.3: marker via orthology, IEA based on PRSS8 (Hsa)
- ptch1: marker via orthology, IEA based on PTCH1 (Hsa)
- ptgr1.1: marker via orthology, IEA based on Ptgr1 (Rno)
- ptgr1.2: marker via orthology, IEA based on Ptgr1 (Rno)
- ptgs2a (prostaglandin-endoperoxide synthase 2a): implicated via orthology, IEA based on PTGS2 (Hsa), Ptgs2 (Rno)
- ptgs2b: implicated via orthology, IEA based on PTGS2 (Hsa), Ptgs2 (Rno)
- ptk2aa: implicated via orthology, IEA based on Ptk2 (Rno)
- ptk2ab (protein tyrosine kinase 2ab): implicated via orthology, IEA based on Ptk2 (Rno)
- rad51: marker via orthology, IEA based on Rad51 (Rno)
- rad52: implicated via orthology, IEA based on RAD52 (Hsa)
- rad54l: implicated via orthology, IEA based on RAD54L (Hsa)
- rbp1.1: marker via orthology, IEA based on Rbp1 (Rno)
- rbp1.2: marker via orthology, IEA based on Rbp1 (Rno)
- rbp4 (retinol binding protein 4, plasma): marker via orthology, IEA based on Rbp4 (Rno)
- rhoaa: marker via orthology, IEA based on RHOA (Hsa)
- rhoab: marker via orthology, IEA based on RHOA (Hsa)
- rhoac: marker via orthology, IEA based on RHOA (Hsa)
- rhoca: marker via orthology, IEA based on RHOC (Hsa)
- rhocb: marker via orthology, IEA based on RHOA (Hsa), RHOC (Hsa); IEA based on RHOA (Hsa)
- rida (reactive intermediate imine deaminase A): marker via orthology, IEA based on Rida (Rno)
- rit1 (Ras-like without CAAX 1): implicated via orthology, IEA based on RIT1 (Hsa)
- rnpep: marker via orthology, IEA based on Rnpep (Rno)
- rock1: marker via orthology, IEA based on ROCK1 (Hsa)
- rrm1: marker via orthology, IEA based on Rrm1 (Rno)
- runx1: marker via orthology, IEA based on Runx1 (Rno)
- rxraa: marker via orthology, IEA based on Rxra (Rno)
- rxrab: marker via orthology, IEA based on Rxra (Rno)
- serpina1: marker via orthology, IEA based on Serpina1 (Rno)
- serpina1l: marker via orthology, IEA based on Serpina1 (Rno)
- serpinc1 (serpin peptidase inhibitor, clade C (antithrombin), member 1): implicated via orthology, IEA based on SERPINC1 (Hsa)
- serpinf1: marker via orthology, IEA based on SERPINF1 (Hsa), Serpinf1 (Rno)
- shc1 (SHC (Src homology 2 domain containing) transforming protein 1): implicated via orthology, IEA based on Shc1 (Rno) | marker via orthology, IEA based on Shc1 (Rno)
- si:ch211-241b2.5: implicated via orthology, IEA based on Cd274 (Rno) | marker via orthology, IEA based on CD274 (Hsa)
- si:ch73-383l1.1 (si:ch73-383l1.1): implicated via orthology, IEA based on ERBB4 (Hsa) | marker via orthology, IEA based on ERBB4 (Hsa)
- si:dkey-30c15.12: marker via orthology, IEA based on CDH1 (Hsa)
- six1a: implicated via orthology, IEA based on SIX1 (Hsa)
- six1b: implicated via orthology, IEA based on SIX1 (Hsa)
- slc3a2a: marker via orthology, IEA based on SLC3A2 (Hsa)
- slc3a2b: marker via orthology, IEA based on SLC3A2 (Hsa)
- slc7a5: marker via orthology, IEA based on SLC7A5 (Hsa)
- slco1d1: marker via orthology, IEA based on Slco1b2 (Rno)
- slco1f2: marker via orthology, IEA based on Slco1b2 (Rno)
- smad4a: implicated via orthology, IEA based on SMAD4 (Hsa)
- smad4b: implicated via orthology, IEA based on SMAD4 (Hsa)
- smo: marker via orthology, IEA based on SMO (Hsa)
- sncga: implicated via orthology, IEA based on SNCG (Hsa)
- sncgb: implicated via orthology, IEA based on SNCG (Hsa)
- snrpb2: marker via orthology, IEA based on SNRPB2 (Hsa)
- snx9b: marker via orthology, IEA based on Snx9 (Rno)
- socs1a: implicated via orthology, IEA based on SOCS1 (Hsa)
- socs1b: implicated via orthology, IEA based on SOCS1 (Hsa)
- sox2: marker via orthology, IEA based on Sox2 (Rno)
- spa17: marker via orthology, IEA based on SPA17 (Hsa)
- spp1: implicated via orthology, IEA based on SPP1 (Hsa)
- src: marker via orthology, IEA based on SRC (Hsa)
- srsf2a: marker via orthology, IEA based on SRSF2 (Hsa)
- srsf2b: marker via orthology, IEA based on SRSF2 (Hsa)
- srsf5a: marker via orthology, IEA based on SRSF5 (Hsa)
- srsf5b: marker via orthology, IEA based on SRSF5 (Hsa)
- srsf6a: marker via orthology, IEA based on SRSF6 (Hsa)
- srsf6b: marker via orthology, IEA based on SRSF6 (Hsa)
- st14a: marker via orthology, IEA based on ST14 (Hsa)
- st14b: marker via orthology, IEA based on ST14 (Hsa)
- stat3: implicated via orthology, IEA based on STAT3 (Hsa) | marker via orthology, IEA based on STAT3 (Hsa), Stat3 (Rno)
- stat5a: marker via orthology, IEA based on STAT5A (Hsa); IEA based on Stat5a (Rno)
- stat5b: marker via orthology, IEA based on STAT5A (Hsa); IEA based on Stat5a (Rno)
- stc2a: marker via orthology, IEA based on Stc2 (Rno)
- stim1a: implicated via orthology, IEA based on STIM1 (Hsa)
- stim1b: implicated via orthology, IEA based on STIM1 (Hsa)
- sult1st1: marker via orthology, IEA based on Sult1e1 (Rno)
- sult1st2: marker via orthology, IEA based on Sult1e1 (Rno)
- sult1st3: marker via orthology, IEA based on Sult1e1 (Rno)
- sult1st4: marker via orthology, IEA based on Sult1e1 (Rno)
- sult1st9: marker via orthology, IEA based on Sult1e1 (Rno)
- syt13: implicated via orthology, IEA based on Syt13 (Rno)
- tcf3a: implicated via orthology, IEA based on TCF3 (Hsa)
- tcf3b: implicated via orthology, IEA based on TCF3 (Hsa)
- tfpia (tissue factor pathway inhibitor a): marker via orthology, IEA based on TFPI (Hsa)
- tgfa: marker via orthology, IEA based on Tgfa (Rno)
- tgfbr1a: implicated via orthology, IEA based on TGFBR1 (Hsa)
- tgfbr1b: implicated via orthology, IEA based on TGFBR1 (Hsa)
- tgfbr2a: implicated via orthology, IEA based on TGFBR2 (Hsa)
- tgfbr2b: implicated via orthology, IEA based on TGFBR2 (Hsa)
- thbs1a: marker via orthology, IEA based on Thbs1 (Rno)
- timp2a: implicated via orthology, IEA based on TIMP2 (Hsa)
- timp2b: implicated via orthology, IEA based on TIMP2 (Hsa)
- tnca: marker via orthology, IEA based on TNC (Hsa)
- tncb: marker via orthology, IEA based on TNC (Hsa)
- tnfa: implicated via orthology, IEA based on TNF (Hsa)
- tnfb: implicated via orthology, IEA based on TNF (Hsa)
- tnfrsf11a: marker via orthology, IEA based on TNFRSF11A (Hsa)
- tnfrsf11b: marker via orthology, IEA based on TNFRSF11B (Hsa)
- tp53 (tumor protein p53): implicated via orthology, IEA based on Tp53 (Rno)
- ttr: marker via orthology, IEA based on TTR (Hsa)
- txnipa: marker via orthology, IEA based on Txnip (Rno)
- tyk2: implicated via orthology, IEA based on hop (Dme)
- tymp: marker via orthology, IEA based on TYMP (Hsa)
- tyms: implicated via orthology, IEA based on TYMS (Hsa); IEA based on Tyms (Rno)
- tyr: marker via orthology, IEA based on TYR (Hsa)
- ube2ia: implicated via orthology, IEA based on UBE2I (Hsa)
- ube2ib: implicated via orthology, IEA based on UBE2I (Hsa)
- vcam1a: marker via orthology, IEA based on VCAM1 (Hsa)
- vcam1b: marker via orthology, IEA based on VCAM1 (Hsa)
- vdra: implicated via orthology, IEA based on VDR (Hsa)
- vdrb: implicated via orthology, IEA based on VDR (Hsa)
- vegfaa: implicated via orthology, IEA based on VEGFA (Hsa)
- vegfab: implicated via orthology, IEA based on VEGFA (Hsa)
- vim: marker via orthology, IEA based on VIM (Hsa) | implicated via orthology, IEA based on Vim (Rno)
- viml: implicated via orthology, IEA based on Vim (Rno) | marker via orthology, IEA based on VIM (Hsa)
- wnt2: implicated via orthology, IEA based on WNT2 (Hsa)
- xrcc1: implicated via orthology, IEA based on XRCC1 (Hsa)
- zfhx3a: implicated via orthology, IEA based on ZFHX3 (Hsa)
- zfhx3b: implicated via orthology, IEA based on ZFHX3 (Hsa)
- zgc:153031: marker via orthology, IEA based on Dhfr (Rno)
- zgc:153993: implicated via orthology, IEA based on Bax (Rno) | marker via orthology, IEA based on Bax (Rno)
- zgc:158423: marker via orthology, IEA based on SLC3A2 (Hsa)
- zgc:158846: marker via orthology, IEA based on Krt7 (Rno)
- zgc:86598: marker via orthology, IEA based on Csnk2a1 (Rno)
- zgc:92313 (zgc:92313): marker via orthology, IEA based on PRSS8 (Hsa)

Disease: disease of cellular proliferation
A disease that is characterized by abnormally rapid cell division.
Identifier: DOID:14566
Synonyms: cell process disease; malignancies; malignancy; neoplasia; neoplasias; neoplasm
Parent terms: is a disease
Child terms with annotated genes: pre-malignant neoplasm (239); benign neoplasm (937); X-linked immunodeficiency with magnesium defect, Epstein-Barr virus infection, and neoplasia (1); cancer (2964); Multiple Primary Neoplasms (23); Tumor Predisposition Syndrome (5); Neoplasms by Histologic Type (2345); Experimental Neoplasms (2); Neoplasms by Site (2728); Hereditary Neoplastic Syndromes (217); Neoplastic Pregnancy Complications (29); Paraneoplastic Syndromes (30); Cysts (92)
